# peroxisome signal sequence receptor activity

Organism: Mus musculus
Source: Gene Ontology annotations
Aspect: molecular function
Evidence codes: IEA electronic annotation; ISO sequence orthology; ISS sequence or structural similarity; TAS traceable author statement

Binding to a peroxisomal targeting sequence, a short stretch of amino acids found in a protein that acts as a signal to localize the protein to the peroxisome.

Genes annotated directly (6):
- Pex13 (peroxisomal biogenesis factor 13): enables, TAS PMID:11829486
- Pex19 (peroxisomal biogenesis factor 19): enables, IEA; ISO
- Pex39 (peroxisomal biogenesis factor 39): enables, ISO
- Pex5l (peroxisomal biogenesis factor 5-like): enables, ISO
- Pex7 (peroxisomal biogenesis factor 7): enables, IEA; ISS; ISO
- Pex5 (peroxisomal biogenesis factor 5): enables, TAS PMID:11792727; ISS; ISO; ISS PMID:9668159

Identifier: GO:0000268
Synonyms: PTS receptor
Parent terms: is a signal sequence receptor activity
